Gene set: meiotic sister chromatid cohesion (GO:0051177)
Species: Caenorhabditis elegans
Database: WormEnrichr library GO Biological Process AutoRIF
Set type: genes linked to the term through PubMed papers that mention both

Genes (18):
coh-3, htp-3, sep-1, wapl-1, evl-14, sgo-1, lab-1, air-2, rec-8, him-3, coh-4, smc-3, scc-3, hus-1, gsp-2, gsp-1, rad-51, dpy-28
